RET Signaling R-HSA-8853659
Homo sapiens, Enrichr library Reactome 2022

Set type: genes taking part in a curated pathway
Resource: https://reactome.org/download-data

Genes (40):
ARTN, CLSTN1, DOK1, DOK2, DOK4, DOK5, DOK6, FRS2, GAB2, GDNF, GFRA1, GFRA2, GFRA3, GFRA4, GRB10, GRB2, GRB7, IRS2, MAPK7, NRTN, PDLIM7, PIGU, PIK3CA, PIK3CB, PIK3R1,
PIK3R2, PIK3R3, PLCG1, PRKACB, PRKACG, PRKCA, PSPN, PTPN11, RAP1GAP, RET, SHANK3, SHC1, SHC3, SOS1, SRC
